Organism: Homo sapiens
Source: miEAA, miRTarBase mature

microRNAs (15):
- hsa-miR-1229-3p
- hsa-miR-216b-5p
- hsa-miR-335-5p
- hsa-miR-412-3p
- hsa-miR-4298
- hsa-miR-4433b-3p
- hsa-miR-4520-3p
- hsa-miR-6511a-3p
- hsa-miR-6511b-3p
- hsa-miR-6754-3p
- hsa-miR-6784-3p
- hsa-miR-6793-3p
- hsa-miR-6802-3p
- hsa-miR-6862-3p
- hsa-miR-765

microRNA set: P2RY2
